Tor1b
Mus musculus, miEAA, miRTarBase mature

microRNAs (2):
- mmu-miR-124-3p
- mmu-miR-1948-3p
